# PMC4675970-srep17957-s4.xls-Sheet1-FCD5 Up

Organism: Homo sapiens
Source: Enrichr library Rummagene signatures
Set type: gene sets mined from supplementary tables of open-access papers
Resource: https://rummagene.com/

Labelled up (1329):
AARS1 ABCA6 ABCA9 ABCB6 ABCC5 ABHD14A ABHD6 ACADM ACOT13 ACOX3 ACOXL ACRV1 ACVR1 ACYP1 ADAMTS17 ADGRG5 ADH1A ADH1B ADH1C AGFG2 AGO3 AGPAT1 AGPAT3 AICDA AIFM2
AIM2 AK4 AK4P3 AK7 AK9 AKR1A1 AKR7A2 AKR7A3 AKR7L ALDH18A1 ALDH1L2 ALDH3A2 ALDH6A1 ALDH7A1 ALDH8A1 ALDOA ALDOC ALG10 ALG10B ALG8 AMOTL1 AMOTL2 ANAPC16 ANG ANKDD1A
ANKH ANKIB1 ANKRD28 ANLN ANXA3 ANXA5 ANXA6 AP1S1 AP2B1 APCDD1 APOBEC3B APOBEC3D APOBEC3F APOBEC3G APOBEC3H APOL1 APOL2 APOLD1 AQP3 ARFGAP3 ARFGEF3 ARHGAP18 ARHGAP30 ARHGAP31 ARHGAP42
ARHGAP44 ARHGAP6 ARHGEF39 ARHGEF6 ARMCX3 ARPP21 ARSA ARSG ARV1 ASB2 ASPM ASRGL1 ASTN1 ATG10 ATG4B ATOX1 ATP2B4 ATP5IF1 ATP8B2 ATPSCKMT ATRN ATXN1 AUH AURKA AURKB
B3GALNT2 B9D1 BARD1 BCAN BCAT1 BCKDHB BCKDK BET1 BHLHE22 BHLHE41 BICD1 BIK BIRC5 BLM BLNK BMP8A BMP8B BNIP3 BPNT1 BRCA1 BRI3BP BTN1A1 BUB1 BUB1B C1GALT1C1
C1RL C1S CA12 CABLES1 CACNB4 CADM1 CADM4 CADPS CALML4 CALU CAMK1 CAMKK2 CAMKMT CAMSAP2 CANX CASP1 CASP3 CASP6 CAV1 CBR1 CBR4 CBS CBX2 CCDC125 CCDC13
CCDC14 CCDC15 CCDC150 CCDC163 CCDC18 CCDC61 CCDC85A CCDC88A CCL4 CCL4L1 CCL4L2 CCNA2 CCNB1 CCNB2 CCND2 CCNE2 CCNF CCR10 CCR2 CD180 CD226 CD27 CD300A CD38 CD44
CD46 CD63 CD9 CD96 CDC14B CDC14C CDC20 CDC25A CDC25C CDC45 CDC6 CDCA2 CDCA3 CDCA5 CDCA8 CDH1 CDK1 CDK2AP2 CDK5 CDKN1C CDKN2C CDKN3 CDRT4 CDT1 CEACAM21
CENPA CENPE CENPF CENPI CENPK CENPN CENPU CENPW CEP104 CEP128 CEP152 CEP162 CEP41 CEP44 CEP55 CEP57L1 CEP70 CEP83 CEP85 CFAP54 CFAP57 CFAP97 CFLAR CHAC1 CHAC2
CHDH CHID1 CHPF CHST12 CHST2 CHURC1-FNTB CIBAR1 CIP2A CIT CKAP2L CKLF CKS1B CLCC1 CLDN23 CLDND1 CLGN CLHC1 CLIC5 CLIP4 CLPB CLSPN CNKSR1 CNPY2 CNTNAP1 CNTROB
COL24A1 COL4A4 COMMD3 COMMD4 COMT COPB2 COX11 CP CPAP CPED1 CPNE5 CPOX CREB3L1 CREB3L2 CRELD2 CRIPT CRISP1 CRYGS CSDC2 CSF1 CSGALNACT1 CSTB CTBP2 CTH CTNNA1
CTNNAL1 CTNS CTSH CTTN CUTA CWC27 CXCL13 CYBC1 CYFIP1 CYP1B1 CYSLTR1 DAAM1 DAD1 DCAF12 DCBLD1 DCBLD2 DCC DENND6B DEPDC1 DEPDC1B DEPP1 DERA DERL3 DFFB DGLUCY
DHCR24 DHDDS DHFR DHFR2 DHRS9 DIAPH3 DIPK1A DIPK2B DIXDC1 DLGAP2 DLGAP5 DNAAF1 DNAJC1 DNAJC24 DNASE1 DNASE1L2 DOK3 DOK4 DONSON DPAGT1 DPCD DPY19L1 DPY19L2 DPY19L2P1 DPY19L2P2
DPYSL2 DQX1 DRC9 DSCC1 DST DTL DTYMK DUSP22 DYNC2LI1 DYNLL1 DYRK3 E2F2 E2F7 E2F8 EAF2 ECHS1 ECT2 EDEM3 EEF1AKMT1 EGFR EHD3 ELL2 ELOVL6 ELP4 EML6
ENAM ENO2 ENPP2 ENTPD1 EPB41L4A EPM2AIP1 EPRS1 ERAP1 ERI2 ERO1A ESCO2 ESPL1 ETNK1 EVI2A EXO1 EXT1 FADS2 FAH FAHD2A FAHD2B FAM111A FAM149A FAM161A FAM227B FANCA
FANCB FANCI FAR2 FASTKD1 FBH1 FBN1 FBXL18 FBXO16 FBXO43 FBXO6 FBXW2 FCGR2A FCGR2B FCGR2C FCRL3 FCRL5 FCRLA FCRLB FERMT3 FES FGD2 FGFR1OP2 FKBP11 FKBP14 FKBP15
FKTN FLCN FLT1 FLT3 FLYWCH2 FNDC3A FNDC3B FNTB FOCAD FOXM1 FRK FRMD4B FRZB FSCN3 FUCA2 FUT8 FZD2 G0S2 GALE GALK2 GALNT14 GAMT GAPDH GAS1 GAS2L3
GAS6 GGH GID4 GIGYF2 GINS1 GIPC2 GIT2 GJC1 GLCCI1 GLDC GLMP GLRX GLS GM2A GMDS GMNN GMPPA GMPPB GNGT2 GNS GOLIM4 GOLPH3L GPAT2 GPLD1 GPR155
GPR180 GPR19 GPR82 GPSM2 GPT2 GRAP GRAPL GRIK1 GRK6 GRTP1 GSTM4 GSTP1 GTSE1 GTSF1L GUCY1B1 GYS1 GZMB GZMH H1-2 H1-3 H2AC4 H2AC8 H2AX H2BC5 H3C13
H3C14 H3C15 H3C2 HASPIN HBEGF HCFC1R1 HDC HDDC2 HDHD2 HDLBP HEATR5A HELLS HEMK1 HERC4 HEXD HFE HIBCH HINT2 HIPK2 HIRIP3 HJURP HLTF HM13 HMBS HMGB2
HMGN5 HMMR HOXB3 HOXB7 HPCAL1 HPGD HS2ST1 HS6ST2 HSCB HSD17B12 HSD17B4 HSD17B8 HSDL2 HSP90B1 HSP90B2P HSPA4L HSPB9 HYI HYKK HYOU1 ICA1 ICMT IDH1 IDH2 IDO2
IFI27 IFI27L1 IFI27L2 IFI30 IFI35 IFNAR1 IFNAR2 IFT140 IFT80 IGF1 IGFBP3 IGIP IL17RB IL5RA IL6R INCENP INPP4A INPP5B INSR INTS7 IQGAP2 IRF2 IRF4 IRF7 ISL2
ITGA6 ITGAL ITGB3 ITGB7 ITM2C ITPR2 ITPRIPL2 JAG1 JAK2 JCHAIN JMJD4 JPT1 JRK KANK1 KANSL1 KATNBL1 KCNA2 KCNJ13 KCNK1 KCNK15 KCNK3 KCNK6 KCNN3 KCTD1 KCTD3
KDELR2 KDELR3 KDM4C KDM5D KHDC1 KHDC1L KHDC4 KHK KHSRP KIAA0513 KIAA0930 KIF11 KIF14 KIF15 KIF18B KIF20A KIF21A KIF23 KIF24 KIF2C KIF4A KIF4B KIF5A KIFC1 KIR2DL1
KIR2DL2 KIR2DL3 KIR2DL4 KIR2DL5A KIR2DL5B KIR2DP1 KIR2DS1 KIR2DS2 KIR2DS3 KIR2DS4 KIR2DS5 KIR3DL1 KIR3DL2 KIR3DL3 KIR3DP1 KIR3DS1 KIZ KLF15 KLHDC1 KLHDC9 KLHL21 KLHL22 KLHL34 KLHL6 KNSTRN
KNTC1 KPTN KRIT1 KRT20 KRTCAP2 L3MBTL1 LACTB2 LAMP2 LAMP5 LARP1B LAX1 LCORL LDAH LDHA LDLR LDLRAP1 LEP LEPR LILRA1 LILRA2 LILRA3 LILRA4 LILRA6 LILRB1 LILRB2
LILRB5 LIMA1 LIMD1 LIN9 LIPH LMAN2 LMBRD2 LMF1 LMO2 LPAR5 LPXN LRCH3 LRP6 LRP8 LRRC1 LRRC25 LRRD1 LRTM1 LRTM3 LRTOMT LSP1 LVRN LXN LY96 LYRM7
MACROD1 MAD2L1 MAGED1 MAGI3 MALSU1 MAN1A1 MAN1A2 MANEA MANF MAP2K6 MAP7 MAPK11 MAPRE3 MAST1 MAST2 MAST4 MAT2A MCC MCEE MCM10 MCM3 MCM4 MCUR1 MDM2 MEAK7
MELK MELTF MESP2 METTL13 METTL15 METTL15P1 METTL3 METTL8 MEX3D MFAP5 MFSD8 MGAT3 MGLL MIB1 MICAL2 MID1 MIF MINAR1 MINDY1 MINPP1 MKI67 MLEC MLKL MMAB MMP8
MND1 MNDA MOBP MON2 MOSPD2 MPND MPZL1 MRI1 MROH1 MROH8 MRPL35 MRPL52 MRPL57 MRPS11 MRPS31 MRPS34 MS4A4A MS4A4E MSANTD3-TMEFF1 MSRB1 MSRB2 MTBP MTCL1 MTERF2 MTIF3
MTMR11 MUC20 MVB12A MYB MYBL2 MYH10 MYL6B MYL9 MYLK3 MYO1D MYO6 MZB1 N4BP2L2 NABP1 NADK NAGA NAGS NANS NAPEPLD NAV1 NBEAL1 NCAPD2 NCAPG NCAPG2 NCAPH
NCDN NDC80 NDFIP2 NDUFA11 NDUFA2 NDUFAF3 NDUFC1 NEDD9 NEGR1 NEK1 NEK2 NEMP1 NFATC4 NFE2L3 NHLRC3 NIBAN1 NIPSNAP3A NIPSNAP3B NLGN4X NLGN4Y NLK NLRP2 NLRP7 NME1 NMRK1
NOL3 NOS1 NPFF NPL NPR2 NQO2 NR0B1 NRDC NREP NSD2 NT5DC1 NT5DC2 NUCB2 NUDCD1 NUDT12 NUDT14 NUDT22 NUDT5 NUDT6 NUF2 NUP43 NUSAP1 NXPE3 OAS1 OAS2
OAZ1 ODF2 OGFOD2 OGT OIP5 OPRM1 OR5I1 ORC2 ORC6 ORMDL1 OSBP2 OSBPL3 OSTC OTUD7A OTUD7B OXR1 P2RY6 P3H4 P4HA2 P4HB PAGR1 PAICS PAIP2B PALD1 PALLD
PAM PAPLN PAPSS1 PARP2 PARPBP PARS2 PBK PCBD2 PCCA PCCB PCED1B PCGF3 PCLAF PCMTD1 PCNA PCSK1 PCTP PCYT2 PDAP1 PDE1C PDE6B PDE7A PDIA4 PDIA5 PDIA6
PDK1 PDLIM5 PDLIM7 PDZD2 PELO PEX11A PEX6 PFKFB4 PGM3 PGPEP1 PHGDH PHKA1 PHPT1 PHTF1 PIF1 PIGF PIGK PIGM PIGN PIMREG PIN4 PINLYP PIR PITPNC1 PKD2
PKHD1L1 PKP4 PLA2G12A PLA2G4A PLCE1 PLK4 PLOD1 PLPP5 PLPP7 PLS1 PLSCR1 PLXNC1 PML PMS1 PNPO POC1A POLD3 POLE2 POLH POLQ POLR1G POLR2L POLR3B POP5 POU2AF1
PPARGC1A PPARGC1B PPCDC PPFIBP1 PPHLN1 PPIB PPM1H PPOX PPP1R10 PPP1R21 PPP2R1B PPP3CB PRADC1 PRDM1 PRDM15 PRDX1 PRDX2 PRDX4 PREB PREPL PRIM2 PRIMPOL PRPSAP2 PRR11 PRSS16
PSAT1 PSMA8 PSME2 PSPH PSRC1 PTCH1 PTGDR PTGDR2 PTGR1 PTGR3 PTP4A3 PTPN18 PTPN9 PTPRF PTTG1 PTTG2 PTTG3P PUS7 PUS7L PXMP2 PYCARD PYCR3 PYHIN1 QDPR QSER1
RAB23 RAB26 RAB3B RAB3D RAB40A RAB40AL RAB40B RAC2 RACGAP1 RAD50 RAD51 RAD51AP1 RAD52 RAD54B RAD54L RAPH1 RASEF RASGRF1 RASSF4 RASSF6 RASSF8 RB1 RBBP4 RBM47 RCAN1
RCBTB2 RCCD1 RCN3 RECK RECQL4 RECQL5 RER1 RERGL REXO1 REXO2 RFESD RFLNB RGS20 RGS5 RHBDF1 RIC8B RIDA RIMS3 RMI2 RNASE4 RNASE6 RNASEH2A RNASEH2C RNASEL RNF170
RNF213 RNFT2 ROCK2 ROR2 RPE RPEL1 RPN2 RPP25 RPRD1A RPS27L RPUSD3 RRBP1 RRM2 RSU1 RTEL1 RTKN2 RTN2 RTN3 RUNX2 RWDD2A SAC3D1 SAMD9L SAMHD1 SANBR SAR1B
SASH1 SBSN SCARB1 SCD SCFD2 SCG5 SCIN SCN3A SCRN2 SDF2L1 SEC24A SEC24D SEC31A SEC61A1 SELENOS SELL SELPLG SEMA4A SEMA4D SEMA6D SERPINI1 SETDB2 SFMBT2 SFXN4 SFXN5
SGK1 SGO2 SH3RF1 SHCBP1 SHLD1 SHMT1 SHROOM1 SIL1 SIRPA SIRT4 SKA2 SKA3 SKAP2 SLAMF6 SLAMF7 SLC10A7 SLC12A8 SLC16A14 SLC17A9 SLC19A1 SLC1A4 SLC25A11 SLC25A40 SLC31A1 SLC33A1
SLC33A2 SLC35A1 SLC35B3 SLC35G1 SLC35H1 SLC38A10 SLC38A12 SLC38A5 SLC38A9 SLC39A14 SLC39A4 SLC39A9 SLC41A2 SLC44A1 SLC47A1 SLC47A2 SLC48A1 SLC5A3 SLC6A13 SLC7A11 SLC9A9 SLF2 SLFN11 SLFN13 SLITRK2
SLX4IP SMARCAL1 SMC2 SMC4 SMCO4 SMG9 SMTN SNAI3 SND1 SNTB2 SNX21 SORBS2 SOS1 SOX17 SOX2 SOX30 SPAG5 SPARC SPATA9 SPATS2 SPC24 SPC25 SPCS3 SPIDR SPRED1
SRBD1 SRGAP3 SRPRB SS18L1 SSBP3 SSMEM1 SSPN SSR1 SSR3 SSR4 SSX2IP STAT1 STAT2 STAU2 STIL STMN1 STON2 STT3A STT3B STYXL1 SUV39H2 SYK SYNE2 SYNGR1 SYTL3
TAFA5 TALDO1 TAS2R14 TBC1D24 TBC1D31 TBC1D8B TBCK TBX3 TBXAS1 TCAIM TCEAL9 TCF19 TCF4 TECPR2 TECR TESMIN TEX9 TFB1M TG THAP2 THNSL1 THOC2 THYN1 TIA1 TICRR
TJP3 TK1 TLL2 TMA16 TMBIM6 TMCO6 TMEFF1 TMEM106C TMEM107 TMEM120B TMEM161A TMEM163 TMEM181 TMEM184B TMEM218 TMEM230 TMEM258 TMEM263 TMEM45A TMLHE TMPRSS6 TMTC2 TNC TNFRSF17 TNFSF10
TNP1 TOMT TONSL TOP2A TPCN2 TPD52 TPGS2 TPI1 TPMT TPRG1 TPST2 TPX2 TRADD TRAF3IP3 TRAIP TRAM2 TRAP1 TRERF1 TRIB1 TRIM25 TRIM27 TRIM36 TRIM69 TRIP13 TRMT1L
TRMT2A TROAP TRPM4 TSHR TSHZ2 TST TTC17 TTK TTLL7 TXN TXNDC15 TYMS UBA5 UBAP2 UBE2C UBE2J1 UBE2T UBE3D UBFD1 UCHL1 UGDH UGGT1 UGGT2 UHRF1 UNC13D
UQCC2 UQCRQ USO1 USP48 VANGL1 VCAN VDAC3 VDR VEGFA VMP1 VPS36 VPS37A VPS41 VPS45 VSIG10 VWA5A VWDE WBP2NL WDR76 WFS1 WIPI1 WNT5B XBP1 XRCC4 XRN1
XRRA1 XYLB YIF1A YIF1B YIPF2 ZBP1 ZBTB38 ZC2HC1A ZC3HAV1L ZDHHC11 ZDHHC11B ZDHHC16 ZFP41 ZFTRAF1 ZKSCAN3 ZKSCAN4 ZMYND11 ZMYND8 ZNF248 ZNF382 ZNF609 ZNF691 ZNF697 ZNF710 ZNF780A
ZNF780B ZNRF1 ZRANB2 ZWINT

Study: PMC4675970
